PMC9338292-41467 2022 32098 MOESM10 ESM.xlsx-1-hr TPA Down-Supplementary Data7 Genes Differentially Expressed With 1-Hour TPA Treatment
Homo sapiens, Enrichr library Rummagene signatures

Study: PMC9338292
Set type: gene sets mined from supplementary tables of open-access papers
Resource: https://rummagene.com/

Labelled down (12):
CFAP184 IER5L IFRD1 PARS2 S1PR5 SNAI2 WDCP ZC3H10 ZNF112 ZNF2 ZNF786 ZSCAN20
